# LINC02762

Organism: Homo sapiens
Source: Enrichr library lncHUB lncRNA Co-Expression
Set type: genes whose expression correlates most with the named gene across public RNA-seq samples
Resource: https://amp.pharm.mssm.edu/lnchub/

Genes (100):
ACAT1, ACSS3, ANKUB1, ARL6, ATP6AP2, ATP6V0A4, ATP6V0D2, ATP6V1A, ATP6V1B1, ATP6V1G3, ATPAF1, AVPR1A, BNIP3, BSND, C3orf18, C4orf36, CISD1, CLCNKB, CLNK, CNTNAP5, COX7B, COXFA4, CR1L, CUL5, DARS1,
DGLUCY, DMRT2, DUSP15, ERP27, FOXI1, FOXI2, FUNDC2, FXYD2, FXYD6-FXYD2, GALNT17, GLDN, GPRC6A, HEPACAM2, HSD11B2, INSYN1, KATNAL2, KBTBD3, KIAA1191, KIF21A, KLHL3, KLK15, KRABD3, LAMB4, LIN7A, LOC107983987,
LRRC14B, MOB1B, MOCS2, MRPL34, MUC20, NDUFA12, NDUFA6, NKX6-1, NRG2, ODAD3, OR1L8, OXCT1, PACRG, PFN2, PINLYP, PLCG2, PLCL2, PLLP, PNPLA8, PPARGC1A, PPM1L, PRKAG2, PTS, PVALB, RCAN2,
RNF152, RRAGD, RTP2, SDHD, SEMA5B, SLC16A7, SLC25A4, SMIM34, SPIRE1, STAP1, STPG2, SYT10, TBC1D1, TBC1D14, THSD7A, TIMD4, TMEM116, TMEM213, TMEM38A, TRIM50, TSPAN5, UBA5, UBE2Q2P16, VEGFB, YAF2
